# mesodermal to mesenchymal transition involved in gastrulation

Organism: Mus musculus
Source: Gene Ontology annotations
Aspect: biological process
Evidence codes: IGI genetic interaction; IMP mutant phenotype

The epithelial to mesenchymal transition process in which a mesodermal cell loses apical/basolateral polarity, severs intercellular adhesive junctions, degrades basement membrane components and becomes a migratory mesenchymal cell as part of the process of gastrulation.

Genes annotated directly (3):
- Wnt5a (WNT family member 5A): acts upstream of or within, IGI with Wnt11 PMID:25813538
- Tasor (transcription activation suppressor): involved in, IMP PMID:28839193
- Eomes (eomesodermin): involved in, IMP PMID:18171685

Identifier: GO:0060809
Parent terms: is a epithelial to mesenchymal transition; is a embryonic morphogenesis; part of gastrulation
